microRNA set: protein folding in endoplasmic reticulum (GO:0034975)
Species: Homo sapiens
Database: miEAA, GO Annotations indirect mature

microRNAs (582):
hsa-let-7a-5p, hsa-let-7b-5p, hsa-let-7c-5p, hsa-let-7d-5p, hsa-let-7e-5p, hsa-let-7f-5p, hsa-let-7g-5p, hsa-let-7i-5p, hsa-miR-1-3p, hsa-miR-101-3p, hsa-miR-103a-3p, hsa-miR-106a-3p, hsa-miR-106a-5p, hsa-miR-106b-3p, hsa-miR-106b-5p, hsa-miR-107, hsa-miR-1180-5p, hsa-miR-1185-1-3p, hsa-miR-1185-2-3p, hsa-miR-1199-5p, hsa-miR-1200, hsa-miR-1207-5p, hsa-miR-122-5p, hsa-miR-1225-3p, hsa-miR-122b-3p,
hsa-miR-1233-3p, hsa-miR-1237-5p, hsa-miR-124-3p, hsa-miR-1245b-3p, hsa-miR-1249-5p, hsa-miR-1252-3p, hsa-miR-1252-5p, hsa-miR-1253, hsa-miR-126-5p, hsa-miR-1265, hsa-miR-1266-5p, hsa-miR-1268a, hsa-miR-1268b, hsa-miR-127-5p, hsa-miR-1273h-5p, hsa-miR-1275, hsa-miR-1276, hsa-miR-1277-5p, hsa-miR-128-3p, hsa-miR-1283, hsa-miR-1287-5p, hsa-miR-129-5p, hsa-miR-1294, hsa-miR-1299, hsa-miR-1306-5p,
hsa-miR-130b-3p, hsa-miR-1321, hsa-miR-1343-3p, hsa-miR-135b-3p, hsa-miR-136-3p, hsa-miR-141-3p, hsa-miR-145-3p, hsa-miR-146a-3p, hsa-miR-148a-3p, hsa-miR-148a-5p, hsa-miR-148b-3p, hsa-miR-149-3p, hsa-miR-149-5p, hsa-miR-152-3p, hsa-miR-15a-5p, hsa-miR-15b-5p, hsa-miR-16-5p, hsa-miR-17-5p, hsa-miR-181a-2-3p, hsa-miR-181a-5p, hsa-miR-181b-5p, hsa-miR-181c-5p, hsa-miR-181d-5p, hsa-miR-182-5p, hsa-miR-1827,
hsa-miR-183-5p, hsa-miR-185-5p, hsa-miR-187-5p, hsa-miR-188-5p, hsa-miR-18a-3p, hsa-miR-18a-5p, hsa-miR-1908-5p, hsa-miR-1909-3p, hsa-miR-1910-3p, hsa-miR-1910-5p, hsa-miR-1914-3p, hsa-miR-192-5p, hsa-miR-193b-5p, hsa-miR-195-5p, hsa-miR-196a-5p, hsa-miR-199a-5p, hsa-miR-200a-3p, hsa-miR-200c-3p, hsa-miR-203a-3p, hsa-miR-203a-5p, hsa-miR-203b-3p, hsa-miR-2053, hsa-miR-2054, hsa-miR-206, hsa-miR-20a-5p,
hsa-miR-20b-5p, hsa-miR-21-3p, hsa-miR-210-3p, hsa-miR-216a-3p, hsa-miR-216a-5p, hsa-miR-218-5p, hsa-miR-219b-3p, hsa-miR-219b-5p, hsa-miR-221-5p, hsa-miR-222-3p, hsa-miR-223-3p, hsa-miR-2278, hsa-miR-24-3p, hsa-miR-25-5p, hsa-miR-2682-3p, hsa-miR-296-3p, hsa-miR-298, hsa-miR-301a-5p, hsa-miR-301b-5p, hsa-miR-302a-3p, hsa-miR-302b-3p, hsa-miR-302c-3p, hsa-miR-302d-3p, hsa-miR-302e, hsa-miR-302f,
hsa-miR-3074-5p, hsa-miR-30a-5p, hsa-miR-30b-3p, hsa-miR-30b-5p, hsa-miR-30c-1-3p, hsa-miR-30c-2-3p, hsa-miR-30c-5p, hsa-miR-30d-5p, hsa-miR-30e-5p, hsa-miR-3115, hsa-miR-3116, hsa-miR-3121-3p, hsa-miR-3122, hsa-miR-3123, hsa-miR-3127-3p, hsa-miR-3130-5p, hsa-miR-3134, hsa-miR-3135b, hsa-miR-3140-3p, hsa-miR-3141, hsa-miR-3148, hsa-miR-3149, hsa-miR-3154, hsa-miR-3156-5p, hsa-miR-3170,
hsa-miR-3175, hsa-miR-3179, hsa-miR-3185, hsa-miR-3190-3p, hsa-miR-320a-3p, hsa-miR-323a-3p, hsa-miR-329-3p, hsa-miR-329-5p, hsa-miR-330-5p, hsa-miR-335-5p, hsa-miR-338-5p, hsa-miR-33a-5p, hsa-miR-342-3p, hsa-miR-3529-5p, hsa-miR-3605-5p, hsa-miR-3609, hsa-miR-3612, hsa-miR-3613-3p, hsa-miR-3616-5p, hsa-miR-3617-5p, hsa-miR-362-3p, hsa-miR-3622b-5p, hsa-miR-3646, hsa-miR-3650, hsa-miR-3652,
hsa-miR-365a-3p, hsa-miR-365b-3p, hsa-miR-3662, hsa-miR-3663-5p, hsa-miR-3664-3p, hsa-miR-3672, hsa-miR-3680-5p, hsa-miR-3681-3p, hsa-miR-3689a-3p, hsa-miR-3689b-3p, hsa-miR-3689c, hsa-miR-3690, hsa-miR-370-3p, hsa-miR-3714, hsa-miR-372-3p, hsa-miR-373-3p, hsa-miR-374c-5p, hsa-miR-376a-3p, hsa-miR-376a-5p, hsa-miR-376c-3p, hsa-miR-377-3p, hsa-miR-377-5p, hsa-miR-378a-3p, hsa-miR-378b, hsa-miR-378c,
hsa-miR-378d, hsa-miR-378e, hsa-miR-378f, hsa-miR-378h, hsa-miR-378i, hsa-miR-378j, hsa-miR-379-5p, hsa-miR-383-3p, hsa-miR-384, hsa-miR-3913-5p, hsa-miR-3915, hsa-miR-3919, hsa-miR-3921, hsa-miR-3926, hsa-miR-3928-3p, hsa-miR-3928-5p, hsa-miR-3929, hsa-miR-3934-5p, hsa-miR-411-5p, hsa-miR-412-3p, hsa-miR-421, hsa-miR-422a, hsa-miR-423-3p, hsa-miR-424-5p, hsa-miR-4254,
hsa-miR-4262, hsa-miR-4272, hsa-miR-4273, hsa-miR-4278, hsa-miR-4284, hsa-miR-4289, hsa-miR-4292, hsa-miR-4302, hsa-miR-4306, hsa-miR-4308, hsa-miR-431-5p, hsa-miR-4310, hsa-miR-432-5p, hsa-miR-4320, hsa-miR-4324, hsa-miR-433-3p, hsa-miR-433-5p, hsa-miR-4428, hsa-miR-4430, hsa-miR-4433a-3p, hsa-miR-4433b-3p, hsa-miR-4434, hsa-miR-4435, hsa-miR-4436a, hsa-miR-4446-5p,
hsa-miR-4447, hsa-miR-4450, hsa-miR-4451, hsa-miR-4458, hsa-miR-4462, hsa-miR-4466, hsa-miR-4468, hsa-miR-4472, hsa-miR-4476, hsa-miR-4478, hsa-miR-4482-5p, hsa-miR-4488, hsa-miR-4491, hsa-miR-4493, hsa-miR-4500, hsa-miR-4502, hsa-miR-450a-1-3p, hsa-miR-450b-5p, hsa-miR-4516, hsa-miR-4518, hsa-miR-451b, hsa-miR-4520-3p, hsa-miR-4524a-5p, hsa-miR-4524b-5p, hsa-miR-4525,
hsa-miR-4531, hsa-miR-4533, hsa-miR-4534, hsa-miR-455-3p, hsa-miR-4635, hsa-miR-4638-3p, hsa-miR-4639-3p, hsa-miR-4644, hsa-miR-4649-3p, hsa-miR-4650-3p, hsa-miR-4651, hsa-miR-4653-3p, hsa-miR-4653-5p, hsa-miR-4657, hsa-miR-4665-5p, hsa-miR-4668-3p, hsa-miR-4670-3p, hsa-miR-4680-5p, hsa-miR-4683, hsa-miR-4693-3p, hsa-miR-4695-5p, hsa-miR-4697-5p, hsa-miR-4698, hsa-miR-4706, hsa-miR-4709-3p,
hsa-miR-4710, hsa-miR-4716-3p, hsa-miR-4716-5p, hsa-miR-4723-5p, hsa-miR-4728-5p, hsa-miR-4729, hsa-miR-4731-5p, hsa-miR-4733-5p, hsa-miR-4738-3p, hsa-miR-4739, hsa-miR-4746-3p, hsa-miR-4749-5p, hsa-miR-4752, hsa-miR-4755-3p, hsa-miR-4755-5p, hsa-miR-4756-3p, hsa-miR-4756-5p, hsa-miR-4763-3p, hsa-miR-4764-3p, hsa-miR-4764-5p, hsa-miR-4768-3p, hsa-miR-4768-5p, hsa-miR-4773, hsa-miR-4775, hsa-miR-4779,
hsa-miR-4782-5p, hsa-miR-4786-5p, hsa-miR-4787-5p, hsa-miR-4793-5p, hsa-miR-4794, hsa-miR-4795-3p, hsa-miR-483-5p, hsa-miR-484, hsa-miR-485-5p, hsa-miR-486-3p, hsa-miR-494-3p, hsa-miR-495-3p, hsa-miR-497-5p, hsa-miR-5000-3p, hsa-miR-5006-3p, hsa-miR-5010-5p, hsa-miR-503-5p, hsa-miR-505-3p, hsa-miR-506-5p, hsa-miR-5089-5p, hsa-miR-5093, hsa-miR-510-3p, hsa-miR-510-5p, hsa-miR-512-3p, hsa-miR-512-5p,
hsa-miR-514a-5p, hsa-miR-516a-5p, hsa-miR-516b-5p, hsa-miR-518c-5p, hsa-miR-5192, hsa-miR-5194, hsa-miR-5197-3p, hsa-miR-519d-3p, hsa-miR-520a-3p, hsa-miR-520b-3p, hsa-miR-520c-3p, hsa-miR-520d-3p, hsa-miR-520d-5p, hsa-miR-520e-3p, hsa-miR-520g-3p, hsa-miR-520h, hsa-miR-524-5p, hsa-miR-526b-3p, hsa-miR-539-3p, hsa-miR-539-5p, hsa-miR-543, hsa-miR-544a, hsa-miR-544b, hsa-miR-545-3p, hsa-miR-548ae-3p,
hsa-miR-548ah-3p, hsa-miR-548ah-5p, hsa-miR-548aj-3p, hsa-miR-548am-3p, hsa-miR-548aq-3p, hsa-miR-548av-5p, hsa-miR-548c-3p, hsa-miR-548e-5p, hsa-miR-548j-3p, hsa-miR-548k, hsa-miR-548n, hsa-miR-548p, hsa-miR-548s, hsa-miR-548u, hsa-miR-548x-3p, hsa-miR-552-3p, hsa-miR-5579-5p, hsa-miR-5581-3p, hsa-miR-5582-3p, hsa-miR-5589-3p, hsa-miR-5589-5p, hsa-miR-5681a, hsa-miR-5683, hsa-miR-5688, hsa-miR-5690,
hsa-miR-5693, hsa-miR-5698, hsa-miR-570-3p, hsa-miR-5703, hsa-miR-5706, hsa-miR-573, hsa-miR-574-5p, hsa-miR-582-5p, hsa-miR-583, hsa-miR-584-5p, hsa-miR-585-3p, hsa-miR-590-3p, hsa-miR-596, hsa-miR-597-5p, hsa-miR-605-3p, hsa-miR-6069, hsa-miR-6077, hsa-miR-6079, hsa-miR-608, hsa-miR-6086, hsa-miR-6089, hsa-miR-610, hsa-miR-6124, hsa-miR-6125, hsa-miR-6126,
hsa-miR-6128, hsa-miR-613, hsa-miR-6131, hsa-miR-6132, hsa-miR-6134, hsa-miR-615-3p, hsa-miR-619-5p, hsa-miR-625-5p, hsa-miR-627-3p, hsa-miR-637, hsa-miR-641, hsa-miR-642a-5p, hsa-miR-642b-5p, hsa-miR-644a, hsa-miR-645, hsa-miR-646, hsa-miR-6499-3p, hsa-miR-650, hsa-miR-6502-3p, hsa-miR-6504-3p, hsa-miR-6506-5p, hsa-miR-6507-5p, hsa-miR-6511a-5p, hsa-miR-6511b-5p, hsa-miR-6513-5p,
hsa-miR-6516-3p, hsa-miR-6516-5p, hsa-miR-655-3p, hsa-miR-658, hsa-miR-663a, hsa-miR-664a-5p, hsa-miR-665, hsa-miR-668-3p, hsa-miR-670-3p, hsa-miR-670-5p, hsa-miR-6716-3p, hsa-miR-6717-5p, hsa-miR-6721-5p, hsa-miR-6722-3p, hsa-miR-6731-5p, hsa-miR-6732-5p, hsa-miR-6738-5p, hsa-miR-6742-3p, hsa-miR-675-5p, hsa-miR-6750-3p, hsa-miR-6751-3p, hsa-miR-6752-5p, hsa-miR-6756-3p, hsa-miR-6756-5p, hsa-miR-6758-5p,
hsa-miR-6760-5p, hsa-miR-6766-5p, hsa-miR-6770-5p, hsa-miR-6771-3p, hsa-miR-6777-5p, hsa-miR-6779-5p, hsa-miR-6780a-5p, hsa-miR-6781-3p, hsa-miR-6782-5p, hsa-miR-6783-3p, hsa-miR-6783-5p, hsa-miR-6785-5p, hsa-miR-6787-5p, hsa-miR-6788-5p, hsa-miR-6789-5p, hsa-miR-6791-5p, hsa-miR-6794-3p, hsa-miR-6794-5p, hsa-miR-6797-5p, hsa-miR-6804-5p, hsa-miR-6805-5p, hsa-miR-6806-3p, hsa-miR-6807-5p, hsa-miR-6808-5p, hsa-miR-6811-5p,
hsa-miR-6817-3p, hsa-miR-6818-5p, hsa-miR-6821-5p, hsa-miR-6824-5p, hsa-miR-6825-5p, hsa-miR-6832-3p, hsa-miR-6832-5p, hsa-miR-6833-3p, hsa-miR-6833-5p, hsa-miR-6836-5p, hsa-miR-6838-3p, hsa-miR-6838-5p, hsa-miR-6839-5p, hsa-miR-6842-5p, hsa-miR-6845-3p, hsa-miR-6846-5p, hsa-miR-6848-5p, hsa-miR-6849-3p, hsa-miR-6852-5p, hsa-miR-6855-5p, hsa-miR-6856-5p, hsa-miR-6867-5p, hsa-miR-6870-5p, hsa-miR-6872-3p, hsa-miR-6873-3p,
hsa-miR-6876-5p, hsa-miR-6878-5p, hsa-miR-6883-5p, hsa-miR-6884-5p, hsa-miR-6888-5p, hsa-miR-6889-5p, hsa-miR-6890-3p, hsa-miR-6890-5p, hsa-miR-6891-5p, hsa-miR-6893-3p, hsa-miR-6893-5p, hsa-miR-6894-5p, hsa-miR-7-5p, hsa-miR-7106-5p, hsa-miR-7110-3p, hsa-miR-7110-5p, hsa-miR-7111-5p, hsa-miR-7114-3p, hsa-miR-7151-3p, hsa-miR-7152-5p, hsa-miR-7154-3p, hsa-miR-7154-5p, hsa-miR-7157-5p, hsa-miR-7158-3p, hsa-miR-7160-5p,
hsa-miR-7161-3p, hsa-miR-7161-5p, hsa-miR-765, hsa-miR-766-5p, hsa-miR-7847-3p, hsa-miR-7850-5p, hsa-miR-7854-3p, hsa-miR-7977, hsa-miR-8053, hsa-miR-8054, hsa-miR-8060, hsa-miR-8063, hsa-miR-8069, hsa-miR-8073, hsa-miR-8075, hsa-miR-8082, hsa-miR-8085, hsa-miR-8087, hsa-miR-8485, hsa-miR-875-3p, hsa-miR-877-3p, hsa-miR-887-3p, hsa-miR-887-5p, hsa-miR-92a-2-5p, hsa-miR-92a-3p,
hsa-miR-93-3p, hsa-miR-93-5p, hsa-miR-935, hsa-miR-939-3p, hsa-miR-940, hsa-miR-95-3p, hsa-miR-98-5p
